# negative regulation of cell cycle switching, mitotic to meiotic cell cycle

Organism: Candida parapsilosis CDC317
Source: Gene Ontology annotations
Aspect: biological process
Evidence codes: IEA electronic annotation

Any process that stops, prevents, or reduces the frequency, rate, or extent of mitotic to meiotic cell cycle switching, the process in which a cell switches cell cycle mode from mitotic to meiotic division.

Genes annotated directly: acts upstream of or within, IEA (4):
CDC28, CLN3, TOR1, SHA3

Identifier: GO:0110045
Parent terms: is a negative regulation of cell cycle process; is a positive regulation of mitotic cell cycle; is a regulation of cell cycle switching, mitotic to meiotic cell cycle
Regulates: negatively regulates cell cycle switching, mitotic to meiotic cell cycle
